Pathway: BIOCARTA_SHH_PATHWAY
Species: Homo sapiens
Database: MSigDB C2, Enrichment Map gene sets

Genes (11):
- PRKAR1A (protein kinase cAMP-dependent type I regulatory subunit alpha)
- PTCH1 (patched 1)
- GLI3 (GLI family zinc finger 3)
- SMO (smoothened, frizzled class receptor)
- PRKACG (protein kinase cAMP-activated catalytic subunit gamma)
- DYRK1A (dual specificity tyrosine phosphorylation regulated kinase 1A)
- DYRK1B (dual specificity tyrosine phosphorylation regulated kinase 1B)
- SUFU (SUFU negative regulator of hedgehog signaling)
- SHH (sonic hedgehog signaling molecule)
- PRKAR1B (protein kinase cAMP-dependent type I regulatory subunit beta)
- GSK3B (glycogen synthase kinase 3 beta)
